Gene set: LINC02273
Species: Homo sapiens
Database: Enrichr library lncHUB lncRNA Co-Expression
Set type: genes whose expression correlates most with the named gene across public RNA-seq samples
Resource: https://amp.pharm.mssm.edu/lnchub/

Genes (100):
ACAP1, ACSF3, ADA, ADAMTS17, APBB1IP, ARHGAP15, ARL5C, ARPP21, ATP6AP1L, BCL11B, C12orf42, C17orf67, CARMIL2, CBFA2T3, CCR9, CD1A, CD1B, CD1C, CD1D, CD1E, CD2, CD247, CD3D, CD3E, CD3G,
CD4, CD5, CD6, CD7, CD8A, CD8B, CD8B2, CDKN2D, CEP128, CERKL, CXorf65, DEF6, DGKA, DNTT, E2F2, ELOVL4, FBXL12, FLT3LG, GMFG, GPSM3, GRAP, GRAP2, H1-10, HMGB2, ITK,
LAT, LCK, LEF1, LIMD2, LTB, MTRFR, MZB1, NAT14, NFATC3, OR10R2, OR10T2, PITPNM2, PSMB11, PTCRA, PTPN2, PTPN7, PTPRCAP, PVRIG, RAC2, RAG1, RAG2, RASAL3, RHOH, RNASEH2B, SASH3,
SEPTIN1, SH2D1A, SH3TC1, SIT1, SLA, SLAMF1, SMPD3, SNX20, STAG3, STMN1, TBATA, TBC1D10C, TCF7, TESPA1, TFDP2, THEMIS, TMEM131L, TMIGD2, TRAF3IP3, TRAT1, UBASH3A, VAV1, WAS, ZAP70, ZNF101
